Organism: Gallus gallus
Source: Gene Ontology annotations
Aspect: biological process
Evidence codes: IEA electronic annotation

Genes annotated directly (1):
- RPS6KA1 (ribosomal protein S6 kinase A1): involved in, IEA

GO term: positive regulation of hepatic stellate cell activation
Any process that activates or increases the frequency, rate or extent of hepatic stellate cell activation.
Identifier: GO:2000491
Parent terms: is a positive regulation of cell activation; is a regulation of hepatic stellate cell activation
Regulates: positively regulates hepatic stellate cell activation
